Organism: Drosophila melanogaster
Source: Gene Ontology annotations
Aspect: molecular function
Evidence codes: IEA electronic annotation

Genes annotated directly (1):
- CG11241 (uncharacterized protein): enables, IEA

GO term: beta-alanine:pyruvate transaminase activity
Catalysis of the reaction: L-alanine + 3-oxopropanoate = beta-alanine + pyruvate.
Identifier: GO:0016223
Synonyms: beta-alanine-pyruvate aminotransferase activity
Parent terms: is a amino acid transaminase activity
